Relations of Homo sapiens GTPBP1 in curated interaction databases, through Pathway Commons

GTPBP1 interacts with ABRAXAS2 (BioGRID) [PMID 33961781]; APP (BioGRID) [PMID 21244100, 21832049]; ASCC2 (BioGRID) [PMID 29395067]; ATG16L1 (BioGRID) [PMID 30196744]; BRD7 (BioGRID) [PMID 30940648]; C7orf25 (IntAct/BioGRID) [PMID 32296183]; CAND1 (IntAct/BioGRID) [PMID 21145461]; CCNF (BioGRID) [PMID 36114006]; CDC5L (IntAct/BioGRID) [PMID 20467437]; CEP135 (IntAct/BioGRID) [PMID 26638075]; CER1 (BioGRID) [PMID 26186194]; CFTR (IntAct) [PMID 36012204]; CHAMP1 (IntAct/BioGRID) [PMID 26496610]; CIC (BioGRID) [PMID 29844126]; COPS5 (IntAct/BioGRID) [PMID 21145461, 31950832]; CORO1C (IntAct/BioGRID) [PMID 28514442, 33961781]; CPEB1 (IntAct/BioGRID) [PMID 35140242]; CPNE9 (BioGRID) [PMID 33961781]; CUL3 (IntAct/BioGRID) [PMID 21145461]; DCP1A (BioGRID) [PMID 29395067]; DDRGK1 (BioGRID) [PMID 32807901]; DDX6 (BioGRID) [PMID 29395067]; DIAPH3 (BioGRID) [PMID 29395067]; DIS3L (BioGRID) [PMID 29395067]; DUSP19 (BioGRID) [PMID 33961781].
GTPBP1 interacts with E2F1 (BIND) [PMID 12808131]; E2F4 (BioGRID) [PMID 29395067, 35253629]; EEF2KMT (BioGRID) [PMID 26186194]; EIF2S3 (BioGRID) [PMID 26344197]; EIF3E (IntAct/BioGRID) [PMID 26496610]; FGFR4 (IntAct/BioGRID) [PMID 35384245]; FSCN1 (BioGRID) [PMID 31298480]; FUBP3 (BioGRID) [PMID 29395067]; FZR1 (BioGRID) [PMID 33306668]; GLDC (BioGRID) [PMID 34244482]; HABP4 (BioGRID) [PMID 28695742]; HDGF (IntAct/BioGRID) [PMID 21907836]; HDLBP (BioGRID) [PMID 36244648]; HSPA8 (BioGRID) [PMID 32687490]; IGF2BP2 (BioGRID) [PMID 29395067]; IRF5 (IntAct/BioGRID) [PMID 21903422]; ISOC2 (IntAct/BioGRID) [PMID 28514442, 33961781]; JUN (IntAct) [PMID 25609649]; KARS1 (BioGRID) [PMID 29395067]; KIF1B (BioGRID) [PMID 29395067]; KIF3A (BioGRID) [PMID 33961781]; LARS1 (BioGRID) [PMID 29395067]; LIN28A (IntAct) [PMID 34816099]; LOX (BioGRID) [PMID 33961781]; LRP1 (HPRD) [PMID 9820815].
GTPBP1 interacts with LRRK2 (IntAct) [PMID 31046837]; LSM14A (BioGRID) [PMID 29395067]; MAPT (BioGRID) [PMID 36634849]; MARF1 (BioGRID) [PMID 29395067]; MEX3B (BioGRID) [PMID 29395067]; MEX3C (BioGRID) [PMID 26471122]; MINK1 (BioGRID) [PMID 33961781]; MOV10 (BioGRID) [PMID 29395067]; MYC (BioGRID) [PMID 35013218]; MYCN (BioGRID) [PMID 35013218]; NF2 (BioGRID) [PMID 26549023]; NFX1 (BioGRID) [PMID 31059266]; NIN (BioGRID) [PMID 28718761]; NR2C2 (BioGRID) [PMID 30463901]; NTRK1 (BioGRID) [PMID 25921289]; NXF1 (BioGRID) [PMID 26344197]; OTUD4 (BioGRID) [PMID 29395067]; PABPC1 (IntAct) [PMID 26496610]; PATL1 (BioGRID) [PMID 29395067]; PHB1 (BioGRID) [PMID 27025967]; PIK3C2A (BioGRID) [PMID 29395067]; PLEKHA4 (BioGRID) [PMID 31091453]; PPP1R15A (IntAct) [PMID 29109149]; PRC1 (BioGRID) [PMID 26344197]; PRKN (BioGRID) [PMID 35256949, 35509820].
GTPBP1 interacts with PTK2 (BioGRID) [PMID 34079125]; PUM1 (BioGRID) [PMID 29395067]; PYHIN1 (BioGRID) [PMID 28077445]; QARS1 (BioGRID) [PMID 29395067]; QTRT1 (BioGRID) [PMID 29395067]; QTRT2 (BioGRID) [PMID 29395067]; R3HDM2 (BioGRID) [PMID 29395067]; RAB17 (IntAct/BioGRID) [PMID 26186194, 28514442, 33961781]; RAB27A (BioGRID) [PMID 33961781]; RAD21 (BioGRID) [PMID 22145905]; RAF1 (BioGRID) [PMID 36244648]; RECQL4 (BioGRID) [PMID 29229926]; RIGI (BioGRID) [PMID 32513696]; ROR2 (IntAct/BioGRID) [PMID 35384245]; RPS6KA3 (BioGRID) [PMID 31678930]; SCLT1 (IntAct/BioGRID) [PMID 26638075]; SERBP1 (BioGRID) [PMID 28695742]; SMG6 (BioGRID) [PMID 29395067]; SNCA (BioGRID) [PMID 36634849]; SNRNP70 (IntAct/BioGRID) [PMID 28514442, 29802200, 33961781]; SNU13 (BioGRID) [PMID 26344197]; SPICE1 (IntAct/BioGRID) [PMID 26638075]; STAU1 (BioGRID) [PMID 30948266, 36232890]; STIL (IntAct/BioGRID) [PMID 26638075]; TDRD3 (BioGRID) [PMID 29395067].
GTPBP1 interacts with TIPARP (BioGRID) [PMID 35439318]; TNIK (BioGRID) [PMID 29395067]; TOP3B (BioGRID) [PMID 29395067]; TP53 (BioGRID) [PMID 32807901]; TRIM25 (BioGRID) [PMID 29117863]; TRIM31 (BioGRID) [PMID 34650049]; TRIM67 (BioGRID) [PMID 36215168]; TULP3 (BioGRID) [PMID 33187986]; UBAP2L (BioGRID) [PMID 29395067]; UBE2O (BioGRID) [PMID 33961781]; UFL1 (BioGRID) [PMID 32807901]; VASP (IntAct/BioGRID) [PMID 26186194, 28514442, 33961781]; VPS33B (BioGRID) [PMID 29778605]; WDR5 (BioGRID) [PMID 33022573]; WEE2-AS1 (BioGRID) [PMID 36168628]; XRN1 (BioGRID) [PMID 29395067]; YTHDF2 (BioGRID) [PMID 29395067]; ZEB1 (BioGRID) [PMID 34462429]; ZRANB1 (BioGRID) [PMID 35944360].